Relations of Homo sapiens RCOR1 in MSigDB transcription factor motif sets, through Pathway Commons

RCOR1 has its expression controlled by CDC5L; CEBPB; ESR1; FOXO4; IRF1; IRF8; LEF1; MECOM; MEF2A; POU2F1; RORA; TBP; TP53.